Organism: Xenopus laevis
Source: Gene Ontology annotations
Aspect: molecular function
Evidence codes: IEA electronic annotation

Genes annotated directly (2):
- cdo1.L: enables, IEA
- cdo1.S: enables, IEA

GO term: cysteine dioxygenase activity
Catalysis of the reaction: L-cysteine + O2 = 3-sulfino-L-alanine + H+.
Identifier: GO:0017172
Parent terms: is a oxidoreductase activity, acting on single donors with incorporation of molecular oxygen, incorporation of two atoms of oxygen
